Organism: Homo sapiens
Source: ChEA3 tissue library, muscle
Content: genes co-expressed with the factor in samples of this tissue

Co-expressed genes (300):
ZNF808, ZNF573, ZNF283, SLC60A2, ZNF772, CEP350, WDR7, ZNF44, ZNF264, KANSL1L, GAPVD1, BIRC6, GPATCH2L, TOGARAM1, ZNF805, FNIP1, PIAS2, CDKAL1, ZC3H6, ZNF234, RBM15, HECTD1, ZFX, PPP6R3, ZNF549,
BRWD1, NOL9, MYO9A, LONP2, ZNF557, RP11-252A24.2, ZNF17, PCM1, PEX13, ROCK2, ZNF595, MGA, TTC21B, ZBTB37, KLHL24, ZNF546, ZNF383, ZNF548, MED13, ZNF790, HERC1, AFG2A, VCPIP1, ZNF844, ZNF417,
LNPEP, ARK2N, CEP192, SCAF8, MCPH1, CEP85L, ZNF776, TULP4, PLEKHM3, MTPAP, APC, RP11-1023L17.1, AKAP9, SP4, ZNF615, USP37, NEK4, ZNF141, ZNF510, CACUL1, IKZF2, SUGT1, RALGAPA1, VPS13C, BCLAF3,
ICE2, ZNF780B, SNX13, MTR, ZNF407, ABCC9, ZNF250, ANKAR, ZNF782, PKD2L2, ACOX1, UBE3A, ZNF460, VPS13A, DMD, TCP11L2, SLC25A16, ZNF594, ZNF680, TAF8, AC096949.1, PTPN4, GIGYF2, MDN1, ADAM20,
LTN1, LCOR, LRIG2, ZNF440, N4BP2L2, RBSN, ZRANB3, RP11-176H8.1, BAZ2B, ZNF791, GAN, EPC1, UBR2, RP11-9J18.1, BLTP1, RCL1, ZNF674, ZNF555, ZNF570, ZBTB3, ZFP30, MLH3, ATAD2B, RICTOR, ZNF280D,
ZNF721, TTBK2, SPG11, HOOK3, NBAS, CLASP2, DYRK1A, CENPC, ZNF91, SPPL2A, USP47, KRT18P31, B3GALNT2, ARIH1, TTN, PHB1P12, ATG2B, PARGP1, HELZ, GUSBP2, KPNA6, SMG1P5, USP15, SHPRH, DMXL1,
RGS9, USP24, POMK, HIPK3, ZNF100, ERCC6L2, UBR1, ZBTB35, TOR1AIP2, MRPS30, VPS13D, USP31, VPS8, NHLRC2, ASH1L, ZBED6, VTI1A, NRDE2, HYCC2, BRD10, USF3, ZNF644, MIGA1, FANCM, ZNF236,
SANBR, OTUD7B, ERBIN, ICA1L, ZNF774, ZBTB20, THADA, ARL17B, UBN2, UBR5, ESCO1, PDE4DIP, SPAG9, MAP3K4, PRKAA2, MLANA, POLK, FBXW7, DIAPH2, ZBTB25, PCDHGA8, CCDC66, NBEAL1, ZNF429, BMS1P2,
ZC3H12C, DPH6, INO80D, ZNF891, USP34, ZNF253, RELL1, RTTN, MAPKAPK5, C2orf92, SSH2, RP11-454F8.2, ZFYVE26, ZNF568, GDAP2, SRMP2, DOP1A, ELF2, CCDC62, LNPK, FGGY, TPRXL, MDM4, PTPRQ, AC003989.4,
SMAD4, LCORL, CEP97, ZNF638, AGO3, AP3B2, ELK4, BMPR1A, CLASP1, MKRN5P, ZNF225, KIF27, SLCO5A1, PEX1, ZNF619, RC3H1, ANAPC1, RP11-124L9.1, ABRAXAS1, BMP2KL, ZNF490, KRT8P46, SCAI, XRN1, USP9X,
CATSPERB, KLHL8, CH17-472G23.4, TNKS2, KRIT1, BARD1, XIAP, SNX27, ZNF484, ZNF639, TUT4, AMOTL1, BMS1P1, MORC3, AMFR, RIF1, KMT2C, ZNF814, SLC71A3P, ARHGEF12, ANO5, LRP6, AKAP6, RNF169, ZNF233,
CAMSAP2, GUSBP1, ORC2, CPSF2, SOX6, GABPB2, INPP5B, LRRC37A15P, TDRD3, PARD3, ZNF268, C6orf163, ZNF529, RANBP2, TAF1, SMG1P7, ZNF527, KCNRG, ZNF564, PZP, DPY19L1P1, RP11-526A4.1, RRP8, ATF7IP, NRIP1

Transcription factor: ZNF543 (zinc finger protein 543)
